viral budding (GO:0046755)
Homo sapiens, miEAA, GO Annotations indirect mature

microRNAs (89):
hsa-let-7b-5p, hsa-miR-106a-5p, hsa-miR-106b-5p, hsa-miR-1185-5p, hsa-miR-1224-3p, hsa-miR-124-3p, hsa-miR-1260a, hsa-miR-1260b, hsa-miR-130b-3p, hsa-miR-15a-5p, hsa-miR-15b-5p, hsa-miR-16-5p, hsa-miR-17-5p, hsa-miR-181a-5p, hsa-miR-181b-5p, hsa-miR-181c-5p, hsa-miR-181d-5p, hsa-miR-188-3p, hsa-miR-195-5p, hsa-miR-1976, hsa-miR-20a-5p, hsa-miR-20b-5p, hsa-miR-2355-3p, hsa-miR-23a-3p, hsa-miR-23b-3p,
hsa-miR-2467-3p, hsa-miR-30c-5p, hsa-miR-31-3p, hsa-miR-3156-3p, hsa-miR-329-3p, hsa-miR-331-3p, hsa-miR-33a-5p, hsa-miR-340-5p, hsa-miR-362-3p, hsa-miR-3678-3p, hsa-miR-3679-5p, hsa-miR-370-3p, hsa-miR-3909, hsa-miR-3941, hsa-miR-424-5p, hsa-miR-4269, hsa-miR-4287, hsa-miR-4290, hsa-miR-4330, hsa-miR-4468, hsa-miR-4667-3p, hsa-miR-4676-5p, hsa-miR-4685-3p, hsa-miR-4693-3p, hsa-miR-4755-3p,
hsa-miR-4789-3p, hsa-miR-4789-5p, hsa-miR-4797-5p, hsa-miR-497-5p, hsa-miR-500b-3p, hsa-miR-5088-3p, hsa-miR-519a-3p, hsa-miR-519b-3p, hsa-miR-519c-3p, hsa-miR-519d-3p, hsa-miR-526b-3p, hsa-miR-548e-5p, hsa-miR-5582-5p, hsa-miR-5586-3p, hsa-miR-5589-3p, hsa-miR-575, hsa-miR-590-3p, hsa-miR-591, hsa-miR-603, hsa-miR-6502-3p, hsa-miR-660-3p, hsa-miR-6715b-5p, hsa-miR-6734-3p, hsa-miR-676-3p, hsa-miR-6768-5p,
hsa-miR-6784-3p, hsa-miR-6800-3p, hsa-miR-6810-3p, hsa-miR-6838-5p, hsa-miR-6847-5p, hsa-miR-6852-3p, hsa-miR-6862-3p, hsa-miR-6893-3p, hsa-miR-7106-3p, hsa-miR-760, hsa-miR-8485, hsa-miR-877-3p, hsa-miR-92a-3p, hsa-miR-93-5p
